Organism: Homo sapiens
Source: miEAA, NPInter mature

microRNAs (6):
hsa-miR-154-3p, hsa-miR-376a-3p, hsa-miR-376b-3p, hsa-miR-487a-3p, hsa-miR-506-3p, hsa-miR-6504-3p

microRNA set: TNFRSF25
